# PMC4149353-pone.0102909.s006.xlsx-Striatum PD UP-Unnamed 1

Organism: Homo sapiens
Source: Enrichr library Rummagene signatures
Set type: gene sets mined from supplementary tables of open-access papers
Resource: https://rummagene.com/

Labelled up (178):
MAP2K1, H4C6, SYT1, GRIA1, FOXO1, PDPK1, FKBP1C, CALM1, PRKCZ, FOXG1, KCNK2, HRH3, H4C12, SCN2A, NSF, H4C11, CAMK4, H4C3, AKR1C1, EIF4A2, HTR2C, GABRD, SPP1, DOCK11, NPY,
KDM3A, GABRA2, CRY1, FKBP1A, XPO1, KPNA6, NEDD4L, GNG12, HSP90B1, ITGB1BP1, PIK3R1, NR2E1, H4C13, PDPK2P, H2BC5, GUCY1B1, CBX5, CCND2, CHRM4, PRKD1, KPNA3, GABRB2, H4C5, RORA, ARHGAP26,
SLC16A10, YWHAB, H2AZ1, WASF1, KCNMA1, GRIA3, RGS10, NGEF, AKR1C4, PLCL2, BCL11B, CAMK1, HSPA1A, PIAS1, APP, PPP3R1, JAK1, PRKAR2B, PRDX6, RGS4, HSPA1B, MYH10, DAGLB, PTPN5, RBBP4,
RYR3, SOX2, H4C2, INA, PPP1CC, NCOA1, RASGRP1, RPS6KA3, H4C4, PPP3CB, CAPZA2, CXCR4, P2RY12, RAP1GAP, SMURF2, LPL, BHLHE41, AKR1C3, KPNA2, GABRB3, PPP3CA, SCN1A, AKT3, PLCB1, PCLO,
PDYN, PIK3CB, NEFM, MAP2, SPATA13, GABRB1, ADCY5, RAP1A, SCG2, DNAJB6, GABRA5, NCOR2, PPARGC1A, EZR, PPP2R5C, GUCY1A1, BMAL1, HSPA1L, GNG3, PPP1R1A, CAMK2B, DRD1, C3AR1, DNAJA1, CDK5,
GABRA4, NMT2, EDNRB, HSP90AA1, CAMKK2, MAPK1, ARHGAP32, ADORA2A, ITPR1, BMPR2, GABRG2, MAPT, NSMAF, DRD2, H4C1, CHGB, YWHAH, SNAP25, FAS, MYO5A, HSPA4, RCAN2, SH3GL2, PTPN7, PENK,
H4C15, H4C8, NEFH, EPHA7, PIAS2, STIP1, PKIA, RGS7, H4C9, H4C16, P2RY1, NEFL, HSP90B2P, COX7C, HSP90AA4P, CYCS, PDE1B, APPL1, KRAS, HIVEP2, RYR2, PDE2A, TGFBR3, THRB, RGS14,
H4C14, PRKCB, AKR1C2

Study: PMC4149353
